regulation of appetite
Rattus norvegicus, Gene Ontology annotations

Any process which modulates appetite, the desire or physical craving for food.

Identifier: GO:0032098
Parent terms: is a regulation of biological quality; part of response to nutrient levels
Child terms with annotated genes: negative regulation of appetite (19); positive regulation of appetite (6)
Aspect: biological process
Evidence codes: IEA electronic annotation; ISO sequence orthology; ISS sequence or structural similarity

Genes annotated directly (9):
- Htr2c (5-hydroxytryptamine receptor 2C): involved in, ISS; ISO
- Pter (phosphotriesterase related): involved in, ISS; ISO
- Ghsr (growth hormone secretagogue receptor): involved in, IEA
- Slc22a3 (solute carrier family 22 member 3): acts upstream of or within, ISO
- Sct (secretin): involved in, ISS; IEA; ISO
- Agrp (agouti related neuropeptide): involved in, IEA; ISO
- Htr4 (5-hydroxytryptamine receptor 4): involved in, IEA
- Sctr (secretin receptor): involved in, ISS; ISO
- Galp (galanin-like peptide): acts upstream of or within, ISO

Genes annotated directly: involved in, ISO (4):
Nod2, Chrnb4, Pomc, Chrna3

Further genes annotated to more specific terms (21):
- Mkks (MKKS centrosomal shuttling protein)
- Cck (cholecystokinin)
- Nenf (neudesin neurotrophic factor)
- Bbs4 (Bardet-Biedl syndrome 4)
- Cartpt (CART prepropeptide)
- Adcy3 (adenylate cyclase 3)
- Or4m1 (olfactory receptor family 4 subfamily M member 1)
- Npy (neuropeptide Y)
- Gcg (glucagon)
- Npff (neuropeptide FF-amide peptide precursor)
- Ppara (peroxisome proliferator activated receptor alpha)
- Bbs2 (Bardet-Biedl syndrome 2)
- Gpr45 (G protein-coupled receptor 45)
- Oprm1 (opioid receptor, mu 1)
- Gfral (GDNF family receptor alpha like)
- Ghrl (ghrelin and obestatin prepropeptide)
- Ucn (urocortin)
- Mc4r (melanocortin 4 receptor)
- Nucb2 (nucleobindin 2)
- Gdf15 (growth differentiation factor 15)
- Lep (leptin)
